SHOX2 (SHOX homeobox 2)
Homo sapiens, ChEA3 tissue library, urinary

Content: genes co-expressed with the factor in samples of this tissue

Co-expressed genes (300):
TBX15, TMEM178B, BTN2A2, LOXL2, CNTNAP1, FOXE1, KCNH1, ADAMTS3, PLCB4, SBK2, ITGA3, TGFB2, SPEG, PLEKHG4, AK5, TNFSF9, MICB, L1CAM, TLL2, CHRDL1, OR12D1, P4HA2, GFRA1, PAX6, NXN,
ADGRB2, LRRN4, TEX19, LONRF2P1, MTCL3, GREM1, GS1-393G12.13, RP11-100G15.7, PRSS53, HS3ST3A1, MDGA2, ICAM5, AC090945.1, PFKFB4, SSC5D, WNT5B, SPANXN4, ELFN2, SPANXN3, GSDME, HKDC1, UGCG, PVR, MYBL1, OR12D2,
OR7E149P, IGFN1, MAPK12, ZDHHC7, ARHGAP40, SLN, NPC1, BBC3, OTUB2, PCSK9, FN1, SLC43A3, SYCP2, HCG4B, AMPD2, TPRA1, LAYN, ISM1, ADRB2, PTGFRN, IRX4, ITGB3, OR5V1, CEP250, LRRC20,
C10orf55, TP53BP2, SLCO4A1, QPCTL, KCTD4, MAPK11, SEZ6L2, P4HB, ACTG1P4, ADAMTS14, HAPLN1, MICAL2, RUNX2, HLA-K, ADAMTS12, GPR37, KRTAP2-3, ARFGAP1, RP11-336N8.4, ASIC1, GDF5, SH2D5, DRC10, HM13, STAG3,
KCND1, DLL3, OR7E140P, RP3-403A15.5, MAP7D3, GPR156, GPR45, IL23A, TDRD9, USB1, MMP24, LRP12, CDCP1, DOK1, TNIK, HLA-H, SMC1B, XKR7, VCL, IKBIP, CPD, CLEC4E, UCN2, SIRPA, ACTN1,
RXFP3, CPNE7, DCAF12L2, NEK6, FHL2, DEGS1, USP32P3, RTN4R, FHOD1, DHCR24, MCU, DKK3, EMC1, FADS3, PDIA4, PISD, WFDC3, UCHL1, ASPHD1, AC006987.5, MICAL3, QSOX2, MYH9, CALR, DAPK3,
CAMK2N2, AGRN, FOXG1, PPME1, OTX1, TPCN1, TMEM44, AMIGO2, BMP1, SLC22A31, IGDCC4, NDST1, PTGES3L-AARSD1, SLC16A3, RFLNA, C3, RAB3B, PNPLA3, P3H3, PFKP, LAMP2, C14orf39, DIAPH3, DCAF12L1, PDIA5,
NFKBIZ, KCNS3, C6orf58, RP11-564D11.3, PITX2, INHBE, IGF2R, PLK2, SAA1, ENO2, MFGE8, IL4I1, LIF, EBI3, TNFRSF10B, GTPBP2, MATN3, DCBLD2, CNIH3, BCHE, LRRC8E, PPP4R1L, NKX2-4, KRTAP5-1, ARL4C,
LL0XNC01-116E7.1, DCAF4, GOLGA8H, ALPK2, ITPKA, CFAP58, EPHA5, EPHB2, ARSI, PPP1R18, CTSZ, PLBD2, RBCK1, GLRB, CTD-2192J16.22, TRIM46, KDELR3, UNC13A, PTPRJ, CHKB-CPT1B, POLH, STT3A, CDHR1, XPO6, SOWAHD,
PAGE3, CREB5, GLIPR1, EDEM2, C11orf24, SMOX, SLC39A7, CD40, TMEM74B, LOXL1, MXRA7, SLC9A5, RP11-467D10.2, MMP14, HEG1, TCAM1P, PPFIA4, CALU, CHPF2, TNNT1, ACTG1P13, ODAD2, DDOST, WFDC10B, GPAT2,
DAGLB, DUSP5P1, CORO1C, AC008268.2, GMPPA, ANKRD52, CTD-2258A20.3, STAC, ERCC2, ELOVL5, FAM219A, SPANXN1, BDNF, KIAA0408, TRAF3, TM9SF4, SLC35G1, DUSP10, AC009237.17, AC009238.7, GBF1, CD274, CKLF-CMTM1, OGFRL1, SEC61A1,
CDH2, MINPP1, SAA2, YBX2, FBN1, GJC1, KLHL17, SNPH, KREMEN2, GPRIN1, P4HA1, HSPA5, GOLGA8K, KIRREL1, LRP8, LL0XNC01-116E7.4, MTSS2, GANAB, SAMD4A, EPHB1, ALDH18A1, CCN1, ANGPTL4, MGAT5B, SUPT5H
